Organism: Homo sapiens
Source: miEAA, SM2miR mature

microRNAs (6):
hsa-miR-141-3p, hsa-miR-200b-3p, hsa-miR-1-3p, hsa-miR-429, hsa-miR-200c-3p, hsa-miR-200a-3p

microRNA set: Hydrogen peroxide (H2O2)
